Transcription factor: OVOL1 (ovo like transcriptional repressor 1)
Species: Homo sapiens
Database: ChEA3 tissue library, fibroblast
Content: genes co-expressed with the factor in samples of this tissue

Co-expressed genes (300):
GJB4 FGD3 LAD1 SPRR1A CD8B KRT6A TJP3 CALML3 C1orf116 CERS3 IRF6 VGLL1 TDRD5 GJB3 ST14 GNA15 KLRG2 MYO5B WDFY4 PLAAT5 CRYBG2 GIMAP5 SPINT1 PKP1 CDC42BPG
CDHR1 KDM4E CBLC ST6GAL1 TMC6 SCNN1B SFN CXCR1 INPP5D ALOX12B PPP1R16B OR5H5P TRIM29 DSC2 RPTN AC007325.2 GDF3 MUC4 PIK3R5 CRNN CALB1 HCAR2 KRT6B CCDC88C U82695.5
C1QL2 TSPAN15 EPPK1 PTPN6 F11R CDK18 LILRA3 GPA33 KRT14 EVPL NECTIN1 GZMB ARTN KRT16 KLK13 CLDN7 SMIM10L2A SYT6 RPS6KA1 TUBB2B SLC25A3P1 SPRR1B S100A14 KLK6 SOX2
LAMC2 MAGEB17 KRT17 KDF1 CDSN SLC38A8 CACNA2D2 SEMA6A DENND1C N4BP3 MAL2 SERPINB5 VSTM2B CD177 NBEAL2 TRPC7 PI3 GREP1 MRPL50P1 GRB7 RP11-807H22.6 HTR3A CCDC63 PIM2 EDAR
CD3D IKZF1 IFNG RCC2 FA2H AP1M2 CUX2 CLPTM1LP1 LLGL2 IGSF9 CDH3 SALL4 PRODH IL1RN AC069513.1 FXYD4 UNC5CL CD2 POU3F4 VN1R3 WNK2 CD53 ARHGEF16 LRIT2 VWA1
CELSR1 FRAT2 TACSTD2 LSR CERS1 TENT5B TMEM125 RP11-510M2.4 LAMB3 CECR2 IL36RN KRT16P6 OR2M5 CCR7 ACOD1 CCL4 TRAV12-2 ALAS2 OTOP3 DOCK11P1 KRT37 KRT5 MAB21L4 RP11-598D12.1 JARID2
B4GALNT3 C13orf42 RAB15 GALNT8 C2CD4C AADACL3 CBX2 CRIPTO AC007326.9 TRAV21 CXCR2P1 S100A2 MAGEB16 LIN28A KLK14 S100A9 KIR3DS1 NANOGP2 GUCA2B AIF1L B3GNT7 TUNAR SORL1 RCOR2 S100A8
TC2N KIF26A CACNA1B CLDN25 AQP4 CLDN17 PRSS8 NMRK2 TCHHL1 OR9L1P ACVR2B RBM46 PRDM14 SERTM2 GZMH TRIM71 ESRP1 KRTAP10-5 RP11-163O19.1 ADD2 FAM90A27P RNASE9 MS4A8 GRHL3 SELENOV
SLC6A1 C2orf69P2 TRIM49D2 ZIC3 VAMP8 CRYAA ENTREP1 IGLV1-36 SDR16C5 CORO2A KRT75 ABCC8 RP11-368M16.10 VRTN OR4A18P CNTN2 AC007326.1 RP11-810K23.10 NEU4 MAGEA7P SEMA4D LILRB2 AP001425.14 PVALEF SLITRK2
RP11-983G14.2 ZNF285CP MTND2P11 NKX6-3 C7orf33 RP11-91K8.4 GJB6 MYO1A LIN28B SYT9 NRARP WFDC5 RAB11FIP4 ANHX AC006022.4 FAT2 ETV4 ANKRD26P2 CH507-236L23.4 KRTAP4-6 MYCN OR4A46P USP17L18 SSU72L2 AC009518.3
UGT2A3 RP11-554D14.1 IGHV3-57 RP3-492P14.2 KCNK4 PRSS58 TARS2P1 AC016907.2 CEACAM18 OR52E6 CT45A2 RP11-589F4.2 RP13-977E11.1 CTD-2343P13.1 OR4C9P CSHL1 CCDC166 BECN1P2 CHST4 OR11H4 RP11-813N20.2 RP4-555N2.4 OR10T2 TNS4 OR4A43P
AC092646.1 RP11-638L3.2 OR9A1P EXOGP1 HM190170.1 FAM90A14 RP1-272E8.2 STATH DUX4L16 FAM90A5 UGT2B25P RP11-402P6.15 OR1X5P FNDC3CP GLYATL3 B4GALNT2P1 RP11-127H13.1 SPATA31D2P UGT1A12P RP11-646J21.7 OR4V1P RP11-983G14.5 RP11-61D1.3 KRTAP12-2 TREML1
